AXL receptor tyrosine kinase ligand (GAS6)
Therapeutic Target Database, clinical trial target

Gene: GAS6
Synonyms: Growth arrest-specific protein 6; GAS-6; AXLLG
Function: Ligand for tyrosine-protein kinase receptors AXL, TYRO3 and MER whose signaling is implicated in cell growth and survival, cell adhesion and cell migration. GAS6/AXL signaling plays a role in various processes such as endothelial cell survival during acidification by preventing apoptosis, optimal cytokine signaling during human natural killer cell development, hepatic regeneration, gonadotropin-releasing hormone neuron survival and migration, platelet activation, or regulation of thrombotic responses.

Drugs by highest clinical status
Phase 3: Batiraxcept
Phase 2: AVB-500
